KLHDC8A (Homo sapiens): relations recorded in curated interaction databases

KLHDC8A interacts with CCT2 (IntAct/BioGRID) [PMID 28514442, 33961781]; CCT3 (IntAct/BioGRID) [PMID 28514442, 33961781]; CCT4 (IntAct/BioGRID) [PMID 28514442, 33961781]; CCT5 (IntAct/BioGRID) [PMID 28514442, 33961781]; CCT6A (IntAct/BioGRID) [PMID 28514442, 33961781]; CCT6B (IntAct/BioGRID) [PMID 28514442, 33961781]; CCT7 (IntAct/BioGRID) [PMID 28514442, 33961781]; CCT8 (IntAct/BioGRID) [PMID 28514442, 33961781]; LONP1 (IntAct/BioGRID) [PMID 28514442, 33961781]; NUDC (IntAct) [PMID 25036637]; NUDCD3 (IntAct/BioGRID) [PMID 25036637, 28514442, 33961781]; PDCL (IntAct/BioGRID) [PMID 28514442, 33961781]; PEX7 (IntAct/BioGRID) [PMID 28514442, 33961781]; PPP2CA (IntAct/BioGRID) [PMID 28514442, 33961781]; PSME3 (IntAct/BioGRID) [PMID 28514442, 33961781]; TCP1 (IntAct/BioGRID) [PMID 28514442, 33961781]; TMEM200A (BioGRID) [PMID 33961781]; TXNDC9 (IntAct/BioGRID) [PMID 28514442, 33961781].